# BB30-HNC

Organism: Homo sapiens
Source: Enrichr library DepMap WG CRISPR Screens Sanger CellLines 2019
Set type: genes whose CRISPR knockout reduces the fitness of a cancer cell line
Resource: https://depmap.org/

Genes (361):
WDR46, CDK6, CMC1, CENPH, SKAP2, SMG7, NOL11, TSEN54, UBE2S, SHLD2, SUPT4H1, MPHOSPH8, NXF2, H3C15, KLRC2, HUS1, H4C8, CXADR, PPIL1, PARL, MAU2, ARSK, POTEG, INTS15, RFPL4A,
EIF1AY, MITD1, C2orf76, DNMT1, VTI1B, NOP9, MNAT1, ARL5A, A1CF, FTH1, BTAF1, ARPC3, NOP2, AIFM1, ASIC1, KBTBD3, CDCA5, MYO7A, ORC3, SMURF2, SNX13, CMTR1, MREG, KCNJ9, NELFA,
TSEN34, H3C8, BOLA3, VCX2, BDP1, WNK1, ALG13, MED26, VBP1, RFK, WAC, WDR7, NSMCE1, ALG6, RFC1, PKN2, NOP53, DDX3X, RBM28, FCGR1A, ORC5, RGS13, WDR73, FAM204A, ACSL5,
PAF1, LTF, BRAT1, GABARAP, GAB4, ISY1-RAB43, METAP1, POLR2M, PRKRA, MYL12A, CCDC86, IGLON5, NFYA, NAA25, GYPB, ZNF320, ACTB, CNOT1, MRPL51, MSTO1, FAIM, PRP4K, GTF3C4, MCPH1, UFC1,
ALDH9A1, C9orf85, TSEN2, CHCHD3, KCTD9, CCNC, EDF1, CCDC179, MRPL11, PRPF39, TEAD1, ADAR, NSRP1, MT1F, TXNRD1, MRPL45, CLASRP, VRK1, GAPDH, PA2G4, ARHGEF7, CFDP1, FRG2C, EIF4G2, ORC2,
DYNLL1, TYMS, ACTR1A, CCDC174, CKS2, RPN1, TMEM230, GTF2H2, ARL4A, UBA3, H2AC18, CAB39, PFN1, USP36, PGK1, NOTCH2NLA, ICE2, BAZ1A, ALDOC, PSMD8, EXOC1, COXFA4, SRP14, DNAJB6, PNISR,
ASH2L, LRRC28, H2BC18, LSM14A, KRTAP12-4, EIF3L, ZNFX1, PAPOLA, RGPD2, NACA2, RAB41, BAK1, POLR3G, ELP2, MTAP, PGBD3, BNIP3, NACA, EFR3A, DEFB103B, ZNF729, SIGLEC8, RBM4B, NT5C3A, ANKMY2,
SLC25A33, EEF1G, VPS4A, SNRNP48, TFDP1, PTP4A1, TNPO1, RBM10, WFDC11, ADH5, BTBD7, DNAAF10, TVP23C-CDRT4, MIX23, SCGB1C1, RPN2, SIGLEC11, MED29, PLAC1, SHQ1, NUP35, PGAM1, BPNT2, INTS12, MTPAP,
SPANXN3, TADA2A, BTF3L4, MYO15A, RPL39L, VNN2, REPS1, GOLT1B, SRSF6, AMD1, INTS14, SART1, TIPARP, LYRM7, UQCRH, TBCC, UBE2N, PRR23D1, ATP5PB, ISCA1, RRP36, INS, APLP2, MRPL57, PPP2R2A,
ILK, KIF20A, TLK2, ZNF705G, MRPL35, KRTAP4-7, RNF103-CHMP3, ZMAT2, CCDC51, GNGT1, PLA2G12A, HSP90AA1, KRT8, ERI1, PRB1, LEO1, MSL1, RPUSD4, LUC7L2, HUWE1, RPL10, PNMA6A, YWHAE, DHX33, GTF3C3,
STARD7, ACLY, MRPS31, CD3D, POLRMT, SNRPC, H2AB1, CHD4, KCTD6, BORA, NSMCE4A, OIP5, PLGLB1, FOSL1, MLX, C19orf53, TIMM17A, TRPM7, DEFB103A, ATRX, DNAJA1, DEFB4A, PELO, NBAS, PRKAG1,
PPP1CA, HNRNPA2B1, GPX4, TAMM41, AFG1L, IFI44, NSMCE3, HEPN1, ERGIC2, HSF2, ATG3, MED8, EIF4G1, GEMIN2, C12orf75, CMC2, CCDC144A, MATR3, CCDC12, CUL1, BRI3, NOC4L, OSTC, NAE1, LLPH,
H2BC5, INTS10, MORF4L2, PLA2G10, DDX51, ASCC3, AZI2, MED12, MTRF1, UQCRQ, M1AP, SUMO1, ADAM32, TRIM37, RUMY4, COX6B1, USP18, SLC25A5, LCA5L, TRMT10C, MRPL43, USP8, PSG2, ZC3H18, ERCC6-PGBD3,
MTERF3, CAPRIN1, LIN28A, ANAPC13, MARK2, SRP72, ALG10B, PTGES3L-AARSD1, GPR160, NOC3L, THG1L, MRPL37, MMGT1, AP1S2, PRAC1, EGFR, RALBP1, RBM48, NUP58, NFYB, POTEE, SUCLA2, RPS19BP1, RAB1A, MRPS5,
IFNL2, NSMCE2, STAMBP, ZBED11, TMEM258, SLC25A38, MKLN1, MOB4, INTS13, ODF1, PERP
